Factor: HEYL (hes related family bHLH transcription factor with YRPW motif like) (part 1 of 2)
Species: Homo sapiens
Database: GTRD 20.06
Method: at least one ChIP-seq meta-cluster of the factor in the promoter, -1000 to +100 bp from the transcription start site

Bound genes (4885):
ENSG00000229167, SNAPC5, SLC25A6, CHMP3, SKP1, ARL15, ABCB10, LRP6, CCNE1, LRP1B, TFAP2A, MAGI1-IT1, ENSG00000228393, RAB11A, CEP41, GATAD2A, STYXL1, PCBP4, SLC4A1AP, RPP21, ENSG00000100101, COA4, GPR35, SEC22B, HDAC4,
PSAP, ABHD10, GNS, DDOST, SUMF2, EPHA1, PEX39, RPIA, GTF3C4, KANSL2, AP003068.3, IFT81, AP005329.3, FYRD1, PHF23, RAB35, DYRK2, ZFAND2B, DAZAP1, ORC1, ITPKA, INHBA, SYNCRIP, MIS18A, EMSY,
EXOSC4, PITRM1, CBR3-AS1, NKTR, GORASP2, RBFA, PLK4, NUP155, OSBPL8, PSMC2, HACD2, RGL1, SCN4B, ABCA7, TSC22D4, ENSG00000262481, CEP120, RPS10-NUDT3, GTF2I, COL1A1, NFYA, KIAA1328, AHRR, MYH9-DT, SLC61A1,
TSC22D1-AS1, IFT74, CEP63, FNTB, CIC, NDOR1, EPM2AIP1, ENSG00000223635, IL4I1, EIF4ENIF1, PRRG2, ELOVL1, PITPNB, TRIM27, SFSWAP, CHD9, RPAP1, CPSF3, ZBTB22, SLC25A44, MGST3, CFAP61, ENSG00000260657, MED31, EOLA1-DT,
FASTK, ST7L, BTN2A2, UBR7, PCMTD1, RNFT2, OAS3, ABCC3, ZNF688, KDM4C, AHR, PRRT3-AS1, RNF43, AC011498.1, AC010336.1, PIGB, NDUFB11, VPS50, FLAD1, SCNN1A, ABR, TMBIM4, PAN2, LINC03011, POC5,
FBXO16, MAP3K14, ENSG00000253552, SBNO2, TRIM39, ENSG00000260404, RBSN, WDR93, ANKRD27, ABHD14A-ACY1, ENSG00000264187, B4GAT1, HEMK1, MIR378D2HG, TSSK6, TEP1, NXF1, EP400P1, RPL13P5, TMEM243, BLTP3B-DT, ZNHIT1, NPHS1, AREG, METTL18,
SCAMP5, PPP1R18, WDR27, SNRPA, CLASRP, ACD, H2BC10, PRP4K, CEP97, ENSG00000247735, BIRC3, ENSG00000272617, HOXA10-AS, RPL5, TNK2, APC, C1orf105, SEMA4F, DRG2, CCDC87, GPR63, ENSG00000270673, RAB21, PIK3R2, RAB27B,
ZNF33B, MMUT, TIPIN, NELFA, TAF8, ENSG00000272822, AL353771.1, ENO1-AS1, NUTF2, TAPBP, GTF2E2, NDUFV1, AMOTL2, DYRK3-AS1, CENPE, AP4M1, SLC25A26, ARRDC3, AC090912.1, UTRN, MATCAP1, RPS16, PIGG, EIPR1, TAX1BP1,
SLC12A6, AC104506.1, NMRAL1, ENTR1, SPSB3, ENSG00000254732, NOL9, SLC35A4, GFM2, RABIF, UFC1, PLPP5, PHGDH, ENSG00000277269, FADS2, CEP250, EIF4A1, ENSG00000262633, AP1AR, LSG1, FOXP2, RPS15A, ENSG00000259687, PPP1R1B, DDX21,
PPAN-P2RY11, RBM26, SPRYD4, GCHFR, ADD3-AS1, MACF1, RMC1, SGTA, LOC127814295, SLCO2B1, HEG1, ENSG00000263963, WDR25, WIPF2, ESPL1, RN7SL774P, LMNA, CDCA8, POU2F1, SPCS2, ARPP19, POLR1H, MALAT1, BCL2L2, ELL3,
KBTBD4, MAPKBP1, CDCA7L, ORC3, ENSG00000275645, TOMM20, PIGO, DNAJC2, ANXA3, NUF2, MED22, PRMT5-DT, COQ9, MOSPD3, UBN2, PIKFYVE, GULP1, PSMB10, ACAA1, DCAF6, RNU1-1, PSMA4, AAR2, PIGN, QTMAN,
ZNF584, NEK9, TMEM231, LINC02541, VWA8-AS1, PTPRK, UBE2Q2, GBA2, AC004895.1, AL138760.1, ENSG00000260000, PTRH2, RGP1, MOXD1, CCNB1IP1, RPL23, BSCL2, MTBP, TBX3, DCAF17, METAP1, NBEAL1, PPP2R5B, TBC1D1, MRPL27,
ORMDL2, MOCOS, TRAK2, LLGL2, EIF2AK1, UBXN7, PSMD13, CNOT8, E2F1, TRAF6, ZNF436, CSNK1G3, ZSCAN29, CHLSN, C17orf100, TIMM17A, PFKM, DNAAF4, PDE4DIPP6, OPA3, ENSG00000254791, PTPRE, RPL27A, WDR12, SGK2,
ADAT1, CCT6B, TEX48, SAR1B, FBXL16, TRIM69, VEGFA, ABCE1, POLG2, TRAPPC13, SPSB1, SLC41A1, SPTBN1, GPSM3, ZFAND6, SAMM50, SNORA24B, MTTP, CCDC51, ZSWIM4, TMEM170A, SEPSECS, SMYD2, DNAJA2-DT, MRPS17,
BRIX1, MRPL19, DEDD2, SAP30BP, TPRKB, PRMT1, TPGS2, SPAG9, SRSF1, RPSAP31, ENSG00000271380, ENSG00000268790, RSPRY1, SLC44A1, ENSG00000188185, CFAP20, SERTAD2, RNVU1-2, C2orf92, MICOS10, RGS5, BCL2L2-PABPN1, CCM2, ERICH6, DMAC2,
PIF1, LACTB2, DCDC1, SPTY2D1, SPHK1, CNNM2, SAFB2, VCF1, HERC1, SEH1L, RNF11, MIR301B, AMD1, DHX15, DDIT4, AL020996.1, DDR1, DUSP12, ZNF785, TCF12, MIR4999, XRCC5, ADSL, PCDH1, PEX11B,
GOLM2, DVL2, CDKN2AIP, TEAD1, DSTYK, SNRNP40, NAGPA, FLNC-AS1, PSMD12, ENSG00000186184, STAMBP, AC133550.3, BFAR, LIMS1, CDKN1B, SPPL3, AC132872.1, POP5, ETV4, HMGB1, CMBL, FAHD1, KIF20B, CD82, H3-3B,
ENSG00000253618, MGAT5, PDE4D, PTGES3L-AARSD1, UBTD1, ULBP3, AF129075.2, NOP58, AL136131.3, ENTPD1-AS1, ING3, ENSG00000124593, CCDC40, FAR1, ING4, ADRM1, PXN-AS1, GET4, ENSG00000231770, MAP4K3, AC010997.5, AC022364.1, FIGNL1, LOC101929609, RAP1B,
CDKN3, CD55, FIZ1, ZNF133, AIMP2, ZNF213, C2CD3, RAPGEF6, TZMP1, H2AX, LINC00471, EXOSC3, AFG1L, DNAJB11, ENSG00000253603, AC069213.1, APBA3, LINC02026, ANAPC16, IDS, EHD2, PIGO-AS1, H2AC10P, AC008897.3, MRPS18C,
LOC100507250, CHEK2, EXOSC6, MSMP, BAHCC1, ZNF181, ZNF490, SPAST, ARRDC1, MRPS10, DDX39A, BUB1, ATMIN, NUDT5, MEF2A, NCAPH2, RNF38, CYTH1, DAB2IP, ENSG00000283142, FAM3D, NMT1, RPL26P10, SLC1A5, SEMA3A,
AP000936.1, PDIK1L, TUBA4A, DHTKD1, HAUS5, AC103724.3, NSUN4, ANKS6, SEC11C, WDR38, GNRHR2, GLS2, UBXN8, MIR4795, GRHL3, RMDN2, UPRT, ELP3, ENKUR, LOC124902629, APOO, DDX3X, NMNAT1, CASP3, CHCHD10,
CD164, LAMTOR1, RPS21, RBKS, SPRED1, TEFM, PLD6, SNRNP70, XNDC1N, VHL, ENSG00000253695, ENSG00000278773, APTR, MAP2K1, GLOD4, BMF, VWA8, ENSG00000263307, ENSG00000250061, CDK19, MTND5P11, AC012313.7, UBE2N, POLRMT, S100PBP,
MBNL1, AC024361.3, PMS2P3, GLI1, SDC1, FERMT1, ENSG00000260572, ZSCAN30, KLHL28, WARS1, THAP7-AS1, ENSG00000151327, COG3, ENSG00000230337, CA11, NECAP1, ARMH1, NUDT22, TAF7, NEK10, TBCK, RAB3D, SYNJ2BP, UEVLD, ATP5IF1,
WDR55, NHLRC1, WDR24, DCAF4, AL132712.1, LETM2, RABGGTB, RGS9BP, WDR11-DT, MAP3K7, PPP2R3B, TFIP11, RBM33, MKLN1-AS, ODF2L, PPP2R3C, FIRRM, ENSG00000273432, POC1B-GALNT4, CSK, PAFAH1B1, ZNF185, TINAGL1, U2AF2, CAPN1-AS1,
CYB561D1, RRAGC-DT, BCL11A, ELP2, ARHGAP19, CCT4, DNAH2, LPCAT3, GPR108, MED29, BTF3, SRSF2, ENSG00000186854, LINC01778, CIAO2B, CAMSAP2, PGRMC2, AC005256.1, SHCBP1, PRKAR1A, ENSG00000258655, FAM117A, THNSL1, AL732292.2, LENG8-AS1,
DCUN1D4, SLC60A2-DT, LOC102723701, ENSG00000272282, GSE1, DNAJC21, MOV10, ZNF674-AS1, RBPJ, ACTL6A, NABP1, EIF2AK4, FOXP4, SCN5A, ENSG00000174840, HAUS6, TEDC1, ERGIC3, TDRD7, WBP2, CNOT4, PAIP2, NAPEPLD, SELENOH, PAOX,
VAPA, PCDH12, REV3L, ABCF1, PUM1, NUDCD1, NDFIP2-AS1, HSPA1B, RABGEF1, FNTA, MIR200CHG, PES1, ANKRD24, AC068831.6, ST20-MTHFS, ENSG00000265818, NEMP1, VMP1, RNF20, RTN2, TMED2, LNX2, MCM3, HEATR5A-DT, AC134772.1,
FBXW11, ENSG00000267598, MRNIP, MRPL46, DHODH, PIAS4, PPP1R14B, RPL32P3, PAK1IP1, ADAM9, EBNA1BP2, AL160291.1, MIRLET7IHG, FOXN3, MAPKAPK3, ZSCAN20, RNF32-DT, RPL36, CKLF-CMTM1, ENSG00000242797, APOL2, EHMT2, GLTC1, LHX1, AC005908.2,
SNHG32, RPE, DBF4B, RNVU1-3, HSPBAP1, MED11, RBM4B, DNAJC7, STX3, BX323046.1, NDUFV2-AS1, IREB2, AGAP2-AS1, EIF3J-DT, MAN1B1-DT, FUS, SMKR1, EXOSC8, NWD1, FASTKD3, LSM1, TLE3, EVI5, STAP2, HSD17B4,
ZNF524, LPCAT4, AC087239.1, ENSG00000272525, RSRP1, ARPC1A, MAP4, CYB561A3, BDP1, CPD, UBE2H, TAMM41, ARHGAP26, ZNF200, LONP2, DACT3, ENSG00000232912, GALE, ENSG00000272921, BOD1L1, GCC2, NAPA, H2BC15, GLRX3, CDK12,
UNC5B-AS1, CCSER1, TMCO6, DHFR2, CCDC191, WDR4, SLC1A3, CNOT9, YJU2B, ITFG2-AS1, DNAH7, RTN4, ENSG00000250644, ATXN7L2, UBL5, HTRA2, ANKRD13C-DT, CCDC25, ENSG00000259088, KLHL26, RFXANK, PAAF1, ZFP36L1, CEMIP, COX5A,
ZNF672, GALNT12, ELMOD3, TATDN1, ANKRD26, TRMT10C, ALG1, EPCIP-AS1, ASF1A, MON1A, SERINC2, UQCRB-AS1, VIPAS39, SNORD50B, RGS12, DNAJA3, SPINT2, DBT, SMPD4BP, EHD1, INPP5F, SMAGP, DMTF1, NR2F2, SLC38A4-AS1,
ACOT7, KIF3A, ENDOG, NLRC5, AC051619.7, UBE4A, ENSG00000272869, UNC13D, TIMM8A, LFNG, AKAP2, TRIM2, TRCR1, GPATCH3, ENSG00000273179, PIWIL2, SKIC3, ERI1, LEMD3, PPOX, PRR7, BCS1L, RUSC1-AS1, DANCR, CPT2,
ENSG00000228506, RC3H1-DT, HSD17B10, ENSG00000260735, IVD, GOSR2, TMEM38A, RNU6-9, PRDM1, SLC25A13, ENSG00000235013, RNASEH1, ATP6V0B, LARP1, NAB1, ENSG00000280277, ENSG00000119812, ALG14, PPFIA1, MRPL45, DDX27, SYK, FASTKD2, ENSG00000279689, IFT38,
WASHC4, PIP5K1A, MRM1, KDM8, PRR4, MTR, AC011481.1, LGR6, TSPAN13, MOB4, BARX2, TGOLN2, MUS81, MRRF, PHF1, ENSG00000263212, GVQW3, ZNF239, ARHGEF28, AC010504.1, ZBED5-AS1, SFT2D1, ENSG00000279865, ZC3HC1, RAB3GAP1,
ARL2BP, RNVU1-22, AC116351.2, SEC23A, NRDE2, PDE4C, SLC38A2, TMA7, MCM6, FNBP4, MAF1, MIR3178, NFKB1, DDX55, ELMO3, RING1, CENPU, LRBA, AC139530.1, RNVU1-4, SDF2, CFL1, TMEM183A, HARS2, TBC1D19,
THOC5, CEP135, U2SURP, POLK, TPM4, MTERF4, ELMOD2, IFT56, LINC02202, MARCHF9, SPECC1, GAPDH, CDC26, ENSG00000282840, FANCI, APBB3, SYS1-DBNDD2, DNA2, RASSF1-AS1, SRSF3, ZNF341, ARHGAP27, FOXQ1, UQCC1, NOL7,
ISL2, VIRMA-DT, CCDC112, CAGE1, ZNF189, CCNL1, PLXDC1, TSPAN1, PANK3, FOXP4-AS1, MAST3, CHCHD2, NIPSNAP2, CAPN1, KPNA4, TMEM115, MEST, SLPI, CLK1, PYCR2, ETAA1, KDM2A, NLGN2, TRMT61B, GSK3A,
MRPL55, ENSG00000258101, DCPH1, CLPB, CDK20, AKAP1, ENSG00000270761, AC016738.1, THAP9-AS1, AL137856.1, EGR1, GTF3C2-AS2, HYCC1, RAB11B-AS1, MTX1, ESRP2, L3MBTL2, WASL-DT, SPTAN1, RIGI, LZTR1, SNORD26, RMDN1, TCP11L2, SAE1,
ENSG00000272524, PLAU, AD000671.3, HDGFL2, SDHAF3, C2orf42, ZNF555, CMC1, BABAM2, AC012150.1, VARS2, APLP1, DDX19B, ENSG00000260285, NAA20, UQCC2, AL512604.3, PSME2, CAP1, PHF20, CHCHD1, AC009097.4, AASDH, PPM1N, TOMM34,
CCT6P1, C5orf24, CXXC1, RHOC, ENSG00000223745, IFT172, LY75, AC020765.2, NOSIP, REXO4, ZFAND5, CCDC18, ENSG00000144455, OGDH, VGF, BTN3A2, MIR4674, FTSJ1, CCDC15, TECPR2, TSG101, TOP2B, PSMA1, ENSG00000271040, ENSG00000255234,
TUT7, AL354707.1, LENG8, CIDEB, PPIA, SEC11A, MIR4449, EMC2, TMEM39A, ZNF770, AF111167.1, PSTK, AGL, CCNJL, RRM2, NNT, RPS20, ENSG00000258539, USP22, BRD2, AFTPH, MSL3, AL356019.1, DDX42, PRADC1,
PPAN, TMED1, SCRN2, NDUFA13, SEL1L, RELL1, SNRPF-DT, KLF6, ENGASE, FLJ33534, MOCS2, BTBD10, ENSG00000256100, ENSG00000258253, CBFB, PCOLCE-AS1, TRIM68, BMS1, SEM1, PRMT6, SRRM2, MIOS, HAUS8, RECQL5, DNAJB4,
DZIP1L, HSD17B2, NEK8, TMEM147, ST6GAL2, AC073842.2, HINT1, R3HDM2, NOTCH1, CXCL16, UVSSA, PSMB6, H2AZ2, ERAP1, ZC3H6, ARL3, AKR1D1, LOC101926907, GFM1, EAF2, SLC24A1, TBC1D13, MMACHC, ENSG00000262660, WDR82,
ENSG00000259349, PROSER2-AS1, FSD1L, NRN1, SLC25A27, UQCC4, EWSR1, DLG2, SETD1B, SFXN5, CRACD, EP300, PNPT1, ULK4, OTUD4, PFKFB4, SF3A2, BLOC1S4, TRIM33, AC005523.1, MIR25, ZNF592, TICRR, TMEM67, THBS3,
B4GALT6, ENSG00000244668, ZBTB35, SDE2, IGSF9, TBX6, ENSG00000203804, ENSG00000247844, FBL, TRIP4, HYKK, KLHL8, SMAD1, ATP5MJ, JUN, ALG8, BPGM, ENSG00000245958, OASL, COG8, DOP1B, ARPC5, AL138762.1, PDP2, RNU6-1276P,
TBK1, VPS8, PSMC3, SELENOM, ADAP2, ATG10, GPATCH8, ACAA2, ATP5F1A, UQCR10, TYW1B, KLF4, ADGRL1-AS1, RNVU1-1, ZNF721, SMARCAD1-DT, YWHAB, PCMT1, ALKBH8, TMEM45A, CTSA, TBC1D2, TRIM41, COX8A, SMG8,
MAX, SH3D19, ENSG00000258790, TRIB1, RBM47, ENSG00000279259, AP1S1, PTRH1, TMX3, SORL1, ZNF341-AS1, STX5-DT, NAP1L4, SLC25A19, SUGP1, TRIM47, MOSMO, MUL1, AKAP8L, CIRBP-AS1, TNS2-AS1, SRFBP1, AC130343.2, NDUFS4, PIGP,
DDX6, SLC31A1, INPP1, CRACR2B, AL109811.4, AP004609.3, KLHDC4, RPUSD3, DLG4, C19orf38, UBQLN1, RNU2-2, INTS6-AS1, NDUFB1, ENSG00000257252, TOMM40L, ELL2, CPSF4, ZNF142, ADAM22, UQCRB, SUPT5H, HDAC11, AP4E1, SLC18B1,
PTPN12, TMEM41B, TMEM18, IER2, CWC25, AC068205.2, C1D, EDEM3, AC025287.2, HELLS, DAXX, ERICH6-AS1, ADGRE2, C18orf54, GTPBP1, ZNF791, TBC1D31, TRPM7, ARL6IP1, TDRKH, PLS1, CSTF3-DT, IFRD1, BTRC, RBM39,
ENSG00000267395, MRFAP1L2, NME9, PPFIA3, ERI2, ZCCHC8, PFDN4, ZNF165, ENSG00000231711, ZNF92, TTC9C, GORAB-AS1, ZNF581, EFCAB11, PRKG1, FANCG, ITGA3, THBS3-AS1, FEZF1-AS1, ARMC6, SIPA1L3, ACLY, MIR3613, TOMM70, RPS8,
TUBGCP5, ATOX1, MLST8, MTIF3, FBXL14, GAS5, RAP1GDS1, CHAC1, DYRK3, TNS2, ZNF518A, LETM1, DCBLD2, RANBP10, FURIN, ABCC5, MZT2A, PARP11, NUDT16-DT, CCDC138, ZNF428, SCAMP1-AS1, AC093249.2, ENSG00000250508, ENSG00000225506,
MIR1302-3, SLC12A2-DT, ATP5MG, CHD1, COPS7A, EFCAB6, TEX30, MOCS3, RPS24, GRB7, Y_RNA, ITIH4, SP8, MAT2A, RAB29, LINC00543, EEA1, NFE2L1, PCLAF, SCYL3, SLX4, GATA6, NXT2, HIPK1, MAPK10,
SAAL1, PGAP2, RNA5SP18, IPO11, NR1H2, TRDMT1, ENSG00000275674, POLM, LOC124907725, MXD1, PRKAB1, ATP5MK, LRRC42, CENPN, ESRRA, TATDN3, DPH1, AXL, CCDC61, ZDHHC5, VPS39, MLF1-DT, CAPN7, LOC101928053, RCOR3,
MPPE1, UBE2M, FBXO36, ZSCAN9, LDAH, ENSG00000261423, HELQ, DCAF1, AL158151.3, SUPT7L, RIOK1, SRF, ENSG00000226659, BBS9, ZFP2, ESR2, AAAS, KBTBD6, ATP23, RNF139, ATG13, MED8, MMS22L, RALGDS, TMEM150B,
AHCY, SOCS1, ZZEF1, THUMPD3-AS1, S100A11, TDRKH-AS1, SPATS2L, MCM7, MDH2, TMEM8B, TM2D2, SNORD43, TMPO, CCDC71L, LRPPRC, MAL2, MAIP1, TNIK, ORC6, MON1B, LINC02901, RFC1, PLCXD2, AL358472.4, RPL37A-DT,
STAG3L4, RAD54B, PLBD2, FAM114A2, NACA, AC010319.3, SLC43A2, YWHAQ, TMEM126B, WDR41, AP5M1, CHMP1B, NCLN, TRAF3IP2-AS1, ZNF3, RTTN, AIRIM, DIS3, RRM2B, CREB3, MRPS30, URGCP, HSP90B1, DIPK2A, RN7SL181P,
DLGAP1-AS6, ARHGAP5, NEU1, UBE2Q2P1, PRPF19, SP4, PRR11, RXFP4, NPHP4, FSAF1, ENSG00000260669, MGME1, RNASEH2A, GOLIM4, PPM1K, C12orf76, RNF44, NCBP1, IFT22, AC105105.3, EBLN3P, GNPAT, IMPA2, KDM4B, RRAS,
JAG1, GPR137, BAZ1A-AS1, SIRAL1, ENSG00000270775, TWNK, ACTR10, COX7A2L, ENSG00000261485, SCAMP1, KBTBD7, UBAP2L, NIFK, GUSBP11, ZNF784, TK2, CKAP2-DT, DBR1, PARD6A, TRAPPC9, MMP11, AC016257.1, ENSG00000255966, NAMPT-AS1, MYH9,
TMCO1, BCORL1, UBAP2, HEATR1, CHCHD5, MAZ, SNORD58B, DDX52, SNX29, CREB1, SLC50A1, CYP4V2, CPEB4, HAUS2, TOMM40, CEP44, CYP39A1, CD200, PCK1, COX17, APIP, CCDC90B, TCF19, ZNF689, FEM1B,
BLOC1S3, IRF2BP2, REXO5, FOSB, MTFR1L, GTF3C2, PDE6D, COA6, RPL22L1, RAB30-DT, PTK6, CHRAC1, LBR, AC010976.1, BRF1, NRP1, SRSF5, COL4A2-AS1, PDE4A, RAP2B, STK4, ARLN, NFE2L1-DT, RANBP2, SEC24A,
PIP4K2C, MRPL13, POM121C, MIR4733, SOX9, CFAP36, EXOC5, PRKAR1B, PSMD9, AC007834.1, FAM86C2P, PDHX, FLVCR1, PLIN3, ENSG00000228274, ROCK1, POP7, ZFAND1, MSX2, NEURL4, ZNF823, RETREG2, ENSG00000223475, RAET1K, FBF1,
FOXN2, DYM, MAST4, GDF5, EPCAM, SPC25, PMS2P4, ZNF263, DHPS, DSE, UQCRH, LOC107984643, PRR15, ENSG00000064489, ARAF, LINC01132, SEC23IP, GNPDA2, CSNK2A2, PTGES2, PSMC3IP, RBBP5, NPRL2, ENSG00000235151, LRRC41,
CYP51A1, ASF1B, RUNDC1, SNHG1, WSB2, TRAPPC12, ENSG00000273345, HTR7P1, AC112236.2, RRP9, VPS33B-DT, SBF2-AS1, GTPBP2, CACNA2D4, PRPSAP2, CCNB2, PIGU, PSPH, SETMAR, INO80, TBP, KBTBD6-DT, ENSG00000259132, TRNAU1AP, PFAS,
MIPOL1, PIGT, VCL, MGAT1, PTPDC1, AP3S2, SYS1, SUGT1P3, SPATS2, CENATAC, SLC9B2, TSFM, ZNF526, TOPORS, SLC37A3, TMEM62, AC002310.4, MIEF1, RNY3, CPSF1, CA13, FKBP15, CALM2, MANF, VPS4A,
TYSND1, CNOT6L, POLR3E, PTMS, BROX, DCUN1D5, PPP1R10, SCARB2, CAPN10, C2orf68, HDAC6, TAGLN2, CES2, PCNP, OSBP, THAP7, AC114730.1, CDK6, DAP3, MRPS18A, MEIS2, WDHD1, POLD1, GFUS, HNRNPH1,
DMKN, FMNL3, GIN1, MTMR12, RO60, TMEM101, TUBA1B, RALA, NXNL2, POGLUT1, TBC1D22A, KCNC3, THADA, SOCS3, MFAP1, PEX11A, DNPH1, ANKRD46, ENSG00000228624, ZNF646, GANC, TFPT, MACC1, AC018761.2, NSMCE3,
MNT, RIOK3, ITGA7, TIMM10B, IQCH, FBXO31, AC078909.1, BANF1, SARAF, POLR2H, CADM1, TM4SF4, EOLA1, RRP15, MIR5695, MAP1A, IMPA1, COPA, ACBD4, YIPF7, RIDA, NDUFS7, AP001267.1, DIXDC1, SNX14,
MAP3K8, ZBED11, AJUBA, METTL9, ENSG00000273433, SPCS1, ENSG00000227959, ENSG00000229539, DGCR6L, ENSG00000271888, KIAA1586, TMEM123, THAP12, DNAJC28, CPOX, DNAJA2, ENSG00000213904, G6PC3, TSC22D1, PCBP2, P4HA1, NSUN6, GDF9, AP001160.2, ACP2,
ZNF202, NEIL1, SLC45A4, CARS2, MORN4, RAB18, CEMP1, SESN1, ENSG00000278952, GPR146, TIPE1, BLTP3B, MAN1A2, AC068389.2, BPHL, PGBD2, CDC23, HDHD5, HNRNPUL1, NSRP1, CAPZB, AC084018.2, ECH1, DNAI7, NADK2,
TMSB10, ENSG00000224167, CCNT1, CNOT7, MST1R, LMAN2L, ACADVL, CDIPT, DDA1, ACTB, LRRC8B, CCDC91, SUPT4H1, AL359711.2, PDHB, PELI1, CTSC, RPGRIP1L, FRS3, PPIL2, NOP53, DHX8, PUS1, GIPC2, NKAPD1,
VIL1, ATP2C2, PPP6R1, HMBS, MTERF1, EIF2A, DRG1, MICA, ENSG00000263809, MRPL34, PRMT2IP, TAOK1, CCT3, LIN37, UGGT1, LTBP4, LINC00886, RNU12, B4GALT3, DNAJB1, LRP1, TMEM147-AS1, TUBG2, RAB40C, ENSG00000213160,
EXOSC10, MIR4733HG, CDC25C, MRPS27, RBM42, SPTLC1, RHBDD2, ZNF252P-AS1, CDK5, MLH1, SMTN, CASC3, ABT1, HIST1H3B, SEC24C, PNPLA4, TRMT10A, MCOLN2, PDCD10, BLOC1S5, EGR3, RPS5, GINS3, QNG1, STT3B,
MICAL2, TPMT, AL691403.2, SLC39A1, TNRC6C, EIF4EBP3, BCL2L1, GOT2, RPL27, NDUFB2, PPIP5K2, VDR, DCK, POLR1HASP, SETD6, NOP2, CSNK1G1, ZNF668, CYP4F12, FEM1C, GRN, XPR1, TMED5, AL157400.5, CADM4,
H3C8, MIR616, CDC123, RRN3P1, SNAPIN, RFESD, SNHG11, ATP10D, ENSG00000279257, ATP2A2, MRPS30-DT, PPRC1, EIF4G2, GTF3C1, SOCS4, SERAC1, SNORD58A, SEPTIN9, XTBD1, LENG1, ZCCHC4, NDUFAF3, CUEDC1, CEP57, NDUFV3,
LOC107985532, TTC4, RNVU1-6, ZFP62, RGL2, SENP1, ACSS2, CHD8, KCTD13, C9orf85, SLC27A5, KTI12, SRD5A3-AS1, VPS11, DNAAF19, HSPE1, SRSF9, COX14, MSH2, AIDA, MRPL12, DDX60L, ENSG00000261002, ENSG00000267322, AC007663.3,
SPATA7, PAXBP1, HINFP, NSL1, SLC25A28, DRAM2, AC006238.1, SIRT3, ENOX2, RNF123, ENSG00000262302, CKLF, HOXA4, RSPH3, PPP2R2D, GPAM, GMNN, SAFB, PGD, PPCDC, TRIM59, CRYZL1, STK17A, GUF1, MBD1,
ENSG00000235910, POLR2J4, TMEM259, RHOF, EIF2AK3, MET, MRPS11, LMNTD1, ENSG00000223473, AC243571.2, LATS1, API5, PITX2, FBP1, NR2F1-AS1, ENSG00000262583, ENSG00000156273, RAB5A, AC084018.1, SRSF10, PHC1, SKIC2, GID4, C17orf67, EXTL2,
AFAP1L1, STX4, SPATA24, CSE1L-DT, TMEM256, IDI1, NAA35, MDP1, PKD1, GPRC5A, SNRPD1, PPP1R3D, EPS8L3, THRAP3, CCDC9, ENSG00000270136, COPB2-DT, DNAJC1, APRT, NSUN2, SNHG10, ZNF460, RUVBL1-AS1, AL160408.2, RPS11,
MPC2, LRR1, TRIM26, RASSF1, HOXA3, CCL15, PASK, RAD23B, SNORD54, AC007029.1, DCAF8, LINC01128, VWA3B, SNORA21, ANAPC13, LRIF1, KANK1, IVNS1ABP, SH3BGRL2, BACE1, PLEKHJ1, USP15, TP53BP1, ACTA2, NFX1,
BRAT1, PAF1, APTX, EIF5, RWDD1, MAN1B1, LIN7B, RFX5, HACD3, AC008686.1, FBXO41, KCNK5, AC090826.2, ARPC4, GUK1, FAM81A, FAM110A, RHOB, PER1, ZNF407, VEZT, MAGOHB, GATAD1, SLC3A2, SLC60A2,
ZRANB2-DT, RPL28, DNAJC18, RPS27A, MIR4659B, RPL8, SIRT6, COPB2, SLC25A35, LINC00857, UBR5, USP34, ENSG00000272192, COPE, CDC14B, SKA3, SLC26A2, CCDC88A, SNAP25-AS1, HNRNPU, RAET1E-AS1, TIMM13, DTX3L, MED16, OSGEPL1-AS1,
MIR4530, STIM1, XPNPEP1, GATM, ANKRD11, HIF3A, HIPK1-AS1, VSIG10, LINC01703, ATG101, COXFA4, RUSC1, NUP214, HNRNPL, RALB, ZNF774, HERC3, EIF1AD, ZNRD2, LTBP3, BBC3, FITM2, ALKBH6, MTMR9LP, PPP1R2,
HACL2, ATP6V1F, WDR18, BAZ2B, BCAR3, AC117394.2, TMCC3, CRY1, TTC3, ADSS2, BBS2, NTPCR, AL451085.1, TBC1D23, ATP5F1D, C22orf46P, CCT2, PPFIBP1, DGKA, CDIPTOSP, NOP56, TRPT1, AL121761.1, SHC4, MCRS1,
DALRD3, ENSG00000231566, C19orf44, PITHD1, RBM14-RBM4, BLOC1S5-TXNDC5, MBD3, GIGYF2, SZT2, SUGT1-DT, STIL, FAM117B, HMGA1, PLAC8, EFCAB5, LMF2, ETNK1-DT, PINX1, PMS2, ZXDC, NAA15, WDR90, FZR1, PAPSS1, ENSG00000271538,
LAMA3, MKLN1, RBM18, DAPK3, SASS6, NDUFV1-DT, ZFC3H1, PLA2G6, LBHD1, SERTAD1, PJA2, PIGS, C2CD4A, DHCR7-DT, RPRD1A, PHTF1, MIR2113HG, ZNF674, EIF2S3, SZRD1, Telomerase-vert, ADAMTSL5, MED20, AHI1-DT, CALCOCO2,
STARD3, HLA-DMA, UQCRQ, ZNF684, NCSTN, ENSG00000272762, PXT1, TACC2, ASNSD1, ENSG00000246334, NIP7, CCDC171, IRF2BP1, LOC124902280, CASP7, MIS18BP1, RPS3A, ODAD4, TRMT112, RPLP0, AC022916.1, CCDC126, RPL26, UBE2B, CTDP1,
ARHGEF12, LOC124902723, NR6A1, MIDN, TTYH3, ZKSCAN2, NGDN, PICK1, MYO15B, RASSF6, YIF1B, ZSWIM1, WDR45, METTL2B, EGLN3, CHURC1, TTC21B, TRIP12, KLC4, RNF5, PRSS16, PRIM2, KCNJ11, STRADB, USE1,
ENSG00000273269, EXD2, ZNF320, NUP43, RPP40, CISD2, NBEAL2, RAD54L, NBR2, ENSG00000267282, ENSG00000255121, SNORA26, GPR155, NOP10, SELENOK, DXO, EMX1, ZNF709, GLT8D1, GTF3C6, SH2D3C, AC083843.2, PCYOX1, PPM1G, TUBG1,
H2AZ2-DT, MAP2K7, NUDT4, THYN1, ENSG00000279879, ZNF48, LACTB, ARHGAP19-SLIT1, MCOLN1, ATF7-NPFF, ADM, HNRNPUL2-BSCL2, WDR11, PCNA, UBE2I, LAMTOR4, NXN, LRRC40, AC018521.2, CREM, POLA2, PPP1R37, KCNIP2, TNFRSF10A-DT, AC145285.6,
RUNX2, MRPS33, C1QTNF6, RBMXL1, XYLT2, KIAA1191, ZNF337, GGA1, ADK, MZT1, ARB2A, PBX2, Z93241.1, SEL1L3, ZCCHC7, MSTO1, KANSL1L, KCTD2, NRL, PACSIN3, LAMTOR5-AS1, DHX30, UBA1, PTBP2, MICOS13,
LDHD, MIR3181, ENSG00000280778, ARRB2, FHOD1, ENSG00000261067, USPL1, ARMC2, COPS2, DHDDS, MTFR2, LPAR5, NUDT3, RNU6-563P, PRSS22, SNX8, ROBO3, SLC33A1, NFS1, WDR53, MARCHF6, TMEM106C, TNFSF9, GORAB, CEP85,
NDC1, CACYBP, TUBD1, CCND3, GRPEL2, PA2G4, C9orf72, H3C12, AC125494.1, CABP1, RNU11, ITPA, MIR4482, ZBTB37, MON2, AL139286.2, PTPN11, MPLKIP, DENR, MYL6B, SART1, MBTPS1, SFT2D3, TSNAX-DT, NDUFA3,
MIR933, ACTR6, CPNE8, RC3H1, ARRB1, RGMB-AS1, PPFIBP2, HDAC7, ETV5, HDAC3, ACTMAP, MEAF6, CYLD, CENPL, COMMD9, RNU2-37P, YTHDF3, ENSG00000260992, PIM2, AACS, TPRN, VIPR1, KLK10, SLC9A1, ENSG00000228801,
ATAD2, CIPC, ANKRA2, EML2, ELAC2, SINHCAF, AC079447.1, SNORD24, SH2B1, OSBPL9, TUBA1C, SATB2, OCIAD2, ENSG00000259164, NDRG1, AMZ2P1, RNF10, ZNF106, SNX6, ENSG00000277782, CCDC102B, STARD3NL, USP2, GLCCI1, FGD6,
AC002310.2, AP006748.1, TACO1, ENSG00000159216, ZNF438, SLC9B1, NUDT16, ACAT2, NEURL2, ENSG00000212127, HSD11B1L, DDI2, LIX1L-AS1, UBE2C, RPL18A, KIF27, ARL14EP, SDAD1P1, NDUFS8, BLCAP, ANAPC10, KLHL12, SACK1D, OXSM, HYAL2,
SNX15, RBM14, EDRF1-DT, LOC100288637, DNAJB9, PRIM1, CHERP, SELENOT, GRHPR, CKMT2-AS1, DNMT1, PARS2, OARD1, NAA60, HERPUD1, KCTD18, PRPF8, CDKN2C, OTULIN, SLC25A25, TIMM44, SNRPA1-DT, MFSD12, TDP1, ARHGAP12,
IER5, CILK1, CCDC66, ARL2-SNX15, SPNS1, NUAK2, ZNF628, C2orf15, EIF3I, DYNC1I2, AL137802.2, ENSG00000280331, ENSG00000269859, HRH1, DNAAF4-CCPG1, PKM, ZCCHC2, BLVRB, ATP6V1G1, SEC61G, MAGED2, MRM3, MSL1, SNORA73A, COL6A4P1,
MAT2B, SHOC2, CREB3L2, RBM27-POU4F3, BRAF, DDX25, SEC63, LINC00933, ARNT, VPS35L, PCGF1, AC022201.2, LAMTOR2, OCIAD1, CZIB-DT, NDUFB9, WNT10A, CACUL1, H1-5, HPSE, TIAL1, NFKBIB, SLC17A5, ATR, DGKE
